# ZSCAN31 (zinc finger and SCAN domain containing 31)

Organism: Homo sapiens
Source: ChEA3 tissue library, hematopoietic
Content: genes co-expressed with the factor in samples of this tissue

Co-expressed genes (300):
MARK2P4 EIF5P2 CXCL1P1 RP11-456A14.1 RP4-724P12.2 PTGES3P5 CLDN25 UBTFL3 RP11-79M21.3 RP11-118H4.3 OR5AL1 RXFP3 RP11-44N17.2 AF238378.7 RP11-667M19.5 ELL2P3 SPEM2 RP11-223J15.2 WNT8A ST6GALNAC2P1 MTCO2P5 OR2AL1P RP1-217P22.2 OR5AC2 RP11-561N12.8
OR4A18P PIGPP4 OR4K6P RP4-666O22.3 RP11-428I12.1 RP11-25D10.2 RP11-810H18.1 RP11-616K6.1 OBSCN-AS1 PGAM1P13 TRIM63 AC009274.6 LIPF LYZL4 OR51A4 RP11-397K18.1 KRTAP2-2 RP11-787P24.4 VN1R4 RP11-429A20.2 RP11-1037D22.1 LCE2B RSPH1 AC060834.2 RP11-174C7.1
ADAM7 PRAMEF30P RP11-96F8.1 RP11-104H15.12 ACOT12 TRUB2 PATJ RP11-68D16.2 THAP12P4 EFCAB10 ZNF592 FAM90A27P RP11-548K12.3 RP11-101E19.7 DBX1 WIZP1 NOP56P2 AGTR2 RP11-1348G14.6 GAPDHP15 RP11-139G7.1 OLA1P1 LLNLF-18A12.1 CFL1P8 RP11-28B23.1
KRTAP13-4 HMGB3P27 TXNDC12 FTLP3 YAP1P1 RP11-339F13.2 CALHM4 RP11-195C7.2 KRTAP7-1 DMRT2 RP11-440D17.2 MAP2K5 ASIC5 BSNDP4 SRCIN1 HSD3BP1 HPRT1P3 TAS2R63P OR10AG1 CA10 ICE2P2 CTD-2521M24.4 PPEF1 SAGE4P OR8U3
BIRC8 CLN6 CROCCP3 ADAM2 SPOCD1 RPL32P33 RP11-676F20.2 TEX38 AC090505.5 FAM177A1 COQ6 CHN2 OR52Y1P ATOH7 EPPIN MYH13 CPA4 OR51M1 ZNF414 AC008914.1 PDLIM2 ARHGAP29 KYNUP2 RP1-188K17.2 TRIM49B
RP11-401N16.2 MTND1P27 MED15P6 RP11-555K12.2 DYNAP RP11-269G24.8 MYO5BP1 OR4N2 RAB1C RP11-760D2.12 RP1-276J11.2 PECR KCND3 PEX7 TRGVB AACSP1 WWTR1 RP11-566K19.8 MYH6 DSG4 HMGCLL1 CYP2C18 AC093826.1 RP11-561N12.1 PARP1P1
TTL CTD-2516K3.3 THOC7 GDPGP1 RPS20P22 RP11-307A17.2 RP11-296E7.1 GSDMB RPL23AP71 CFAP54 CH17-60O17.11 IGHVII-44-2D DLK2 SLC32A1 GVQW1 GJC1 MVB12A ANKRD30BP2 ACSM2A CYLC1 CRHR2 SPATA31D4 TRPM6 CATSPER2 CDH15
HES2 ETF1P2 C1orf185 DEPDC1B TMC2 MBL2 SMG1P3 RP5-878I13.1 RPL31P50 CIMIP5 INSYN1 POU2F3 REXO1L12P SLC22A8 PPP1R2P6 RP11-210N13.1 BCAS2 AC093716.1 MMP21 RP11-129H15.1 CCDC24 CTCFL LRFN2 RGS13 CATSPER2P1
CHDH WFDC8 RP11-1084J3.1 C6orf141 MOG AP002962.1 SLC6A5 CRISPLD2 OR4A14P DYNLL1 ZNF667 CD226 ZNF425 ZNF556 LINC02210 MTCO1P1 GAPDHP58 XDH CNTNAP1 SLC2A2 CCDC122 RPS3AP2 TMEM213 RP11-515C16.1 ZNF341
RPSAP33 PTGES CATIP COX6CP16 HNF1A ANKRD34C SCN1B TMC3 SYT5 NELL1 SIM1 SELENOW GAPDHP34 VCX3A RP11-119F7.3 RP11-648L3.1 RP5-1063M23.3 COX6CP15 TAC3 ELAVL2 ZNF831 SMG1 ZNF585B LSM3P4 PKD2L1
ERAP1 USP28 KLF2P4 RP11-337C18.4 AC008072.1 CARD6 FGA AC002429.5 LIX1 RP4-665N4.4 AC073476.1 MYH8 GRIN1 RPL32P26 RPS7P4 RPL7P33 HEPHL1 RP5-1099C19.2 IL17RC RPSAP75 RP11-113C12.2 DNAJC14 TIPE3 ZNF432 ADAM5
PDILT POC1B OR2AT1P DBNDD1 RBKS AC079248.1 RP11-287F9.1 GRHL2 EMC3-AS1 ZNF480 DEFA11P PDIA5 AC005040.3 DOP1A TPST1 AMN1 APBA1 MRPS15 GGT6 HNRNPA1P55 SERHL2 USP6NL TNFRSF19 RP11-64D22.1 RPL6P25
